Organism: Homo sapiens
Source: Probes & Drugs

Targets (6):
- DNAB: biochemical pActivity 4.95
- RORC (RAR related orphan receptor C): biochemical pActivity 4.97
- RAD51 (RAD51 recombinase): biochemical pActivity 5.12
- TGR: biochemical pActivity 4.75
- LMNA (lamin A/C): biochemical pActivity 4.45
- ALDH1A1 (aldehyde dehydrogenase 1 family member A1): biochemical pActivity 5.95

Compound: PD226903
